PMS2CL (Homo sapiens): relations recorded in curated interaction databases

PMS2CL interacts with ATP5F1B (IntAct) [PMID 30021884].